Organism: Caenorhabditis elegans
Source: Gene Ontology annotations
Aspect: cellular component
Evidence codes: IEA electronic annotation

Genes annotated directly (3):
- unc-116 (Kinesin heavy chain): located in, IEA
- osm-3 (Osmotic avoidance abnormal protein 3): located in, IEA
- stau-1 (DRBM domain-containing protein): located in, IEA

GO term: dendrite cytoplasm
All of the contents of a dendrite, excluding the surrounding plasma membrane.
Identifier: GO:0032839
Synonyms: dendritic cytoplasm
Parent terms: is a neuron projection cytoplasm; part of dendrite
